Organism: Canis lupus familiaris
Source: Gene Ontology annotations
Aspect: molecular function
Evidence codes: IBA biological aspect of ancestor; IEA electronic annotation

Genes annotated directly (5):
- ACER1 (alkaline ceramidase 1): enables, IEA; IBA
- ACER2 (alkaline ceramidase 2): enables, IEA
- ACER3 (alkaline ceramidase 3): enables, IEA
- ASAH1: enables, IEA; IBA
- ASAH2: enables, IEA; IBA

GO term: N-acylsphingosine amidohydrolase activity
Catalysis of the reaction: an N-acylsphing-4-enine + H2O = a fatty acid + sphing-4-enine.
Identifier: GO:0017040
Parent terms: is a hydrolase activity, acting on carbon-nitrogen (but not peptide) bonds, in linear amides
